Organism: Mus musculus (genes given as human orthologs)
Source: Harmonizome dataset MPO Gene-Phenotype Associations
Set type: phenotype
Association: gene-phenotype associations from phenotyping studies of knockout mice
Measurement: association by various assays depending on phenotype

Genes (12):
LDLR, SORCS1, APOE, CSF1, TRIB2, CAV1, IDE, PSAP, SORL1, APP, PIN1, CFH

Gene set: amyloid beta deposits
formation of self-assembled aggregates of the cleaved App Abeta protein fragment; often seen in neurodegenerative disorders such as Alzheimer's disease (Mammalian Phenotype Ontology, MP_0003329)
Link: http://www.informatics.jax.org/searches/Phat.cgi?id=MP:0003329
